GOBP_TRANSCRIPTION_COUPLED_NUCLEOTIDE_EXCISION_REPAIR
Mus musculus, MSigDB 2026.2.Mm, GO biological process

transcription-coupled nucleotide-excision repair

Exact source: GO:0006283

Members (13):
Ercc2, Xab2, Ercc8, Ercc3, Stk19, Ercc6, Ercc5, Uvssa, Rbx1, Hmgn1, Usp7, Elof1, Polr2i
